Organism: Homo sapiens
Source: Enrichr library Azimuth 2023
Set type: marker genes of a cell type
Resource: https://azimuth.hubmapconsortium.org/

Genes (9):
HMGA2, PTPN14, EYA1, GPC3, WT1, ITGA8, BMPER, PAX2, TRABD2B

Set: Fetal Development-L1-Metanephric Cells
